stuttering
Xenopus laevis, Alliance of Genome Resources disease annotations

An articulation disorder characterized by involuntary sound repetition and disruption or blocking of speech.

Identifier: DOID:0060243
Synonyms: acquired stuttering; adult stuttering; childhood stuttering; developmental stuttering; familial persistent stuttering; stammering
Parent terms: is a articulation disorder
Evidence codes: IEA electronic annotation

Associated genes (1):
- ap4e1.S (adaptor related protein complex 4 subunit epsilon 1 S homeolog): implicated via orthology, IEA based on AP4E1 (Hsa)
